Transcription factor: ZNF493 (zinc finger protein 493)
Species: Homo sapiens
Database: ChEA3 tissue library, colon
Content: genes co-expressed with the factor in samples of this tissue

Co-expressed genes (300):
L2HGDH, PCDHA4, TCAF2, ZKSCAN3, MGAT4C, TOGARAM2, ZC3H11D, CASP14, GNRHR2, LINC02898, FBXO15, RP11-484L7.2, GPR137C, CFAP69, SLC1A6, ERVW-1, NXNL2, FGF13, PARP15, C2CD3, KIR3DX1, HTRA4, EFCAB6, CCDC169, CCDC144A,
CLN5, SCRG1, TMC2, ZNF445, RP5-1000K24.2, SPTLC3, KLRD1, ZNF780A, RP11-402K9.1, MCF2L2, SRD5A1, ADAM32, CFAP251, SLC9A4, ORC6, TCTN1, GLIPR1L2, RP11-386I23.1, GLB1L3, SPATA6L, TEX35, TRAPPC3L, GYG2P1, ZNF37BP, PGBD2,
AP002962.1, HTN1, ZFP42, TPH2, EPPIN, PPP5D1P, CYB5R5, SLC7A14, CPAMD8, YWHAQP5, CDKL5, OR11A1, CCL16, ZNF626, ZSCAN30, OLA1P3, RP11-583F2.1, CACNA1A, CACNB4, CSMD3, GTF2IP7, LDHAL6CP, RP11-58E21.1, ABCC9, TBC1D7,
RPS4XP5, OPRM1, TMEM213, SLCO1A2, GRM1, BSND, ZYG11A, CCT6B, ADAMTS16, ZNF542P, CTCFL, PLEKHD1, POU5F2, UNC13C, LCLAT1, TTC34, CFAP221, PLA2G2C, AP003068.18, SEC14L6, CYP4F8, SCD5, SLFN12L, ANKRD20A8P, EML6,
CCDC122, KIF6, CTD-2062F14.2, CD300LD, CLLU1, NTRK3, BTBD7P1, TMPRSS11B, ZDHHC15, SSTR2, CYP46A1, INTU, ZNF225, ARHGAP22, POTEC, SLITRK5, ZNF480, KLHL33, TTC7B, RP11-453N18.1, MAGI2, KYNU, PGBD4, TIGD1, SULT1C5P,
XKR5, RP11-99A14.1, FAM228B, MTCO3P21, CDK4P1, LPAL2, DYNAP, AC008072.1, GALR1, DRC8, TECRL, KCNV1, ASPA, GSG1, TRMT9B, ZNF333, RGSL1, NEK5, ZNF419, KCNB1, ZNF826P, PKD1L2, RP11-484L7.1, ADGRD2, ZNF667,
KLF8, ACBD7, AKR1B15, ZNF562, TNFRSF9, C2orf92, IQCF3, RP11-169L17.3, PLEKHA5, CTD-2206N4.4, RILPL1, PLA2G4D, ANKRD7, KCNA7, MORN3, PLEKHA1, ARMC10, ZNF891, AP006285.1, AP006285.2, NFX1, TP63, AVL9, SLC16A7, RP11-574M7.1,
CCDC30, NWD1, XKR9, EYS, CDH7, HNRNPA1P54, ZNF774, ANKRD20A19P, PINLYP, STK31, GRM6, LRTM3, NEGR1, ARHGAP28, FAM227A, CTSLP2, KIN, LCMT2, PRDM14, ZNF99, DENND2C, ZNF675, ZNF382, ZNF471, AC063976.7,
CCDC144BP, CHRNB4, UNC80, CNDP1, ZNF37A, KCNH5, FAM47E, EFCAB12, C12orf60, ORC4, A2ML1, WHAMMP2, LPIN1, ST8SIA5, CFAP107, ZNF716, CNR2, AC004076.7, CACNG8, CYP1A2, SLC24A2, RP11-153M7.3, CTD-2554C21.2, C2orf81, TMEM78,
UNC45B, IDO2, USP8, RAX2, PUS7L, AP4S1, ANKRD20A3P, EFHC1, SZT2, FAM241A, TPTE2P2, BEND2, GBP1P1, RP11-358L22.2, TEX9, CRPPA, ATP5F1AP10, MTRFR, SCART1, TPRXL, SFT2D3, AC008132.13, ANKRD30B, NPFFR1, CFL1P1,
RP11-597G23.1, OPHN1, ZNF233, ASB18, ACOXL, PDE11A, ATAD3C, HSP90AB7P, NANOG, SLC36A3, TCF23, AC073333.1, SRARP, CFAP92, DNAH11, SFXN2, XRCC2, FBXW12, OR4A49P, ZNF527, RP11-809N15.3, SLC16A10, HTN3, ADCY2, RP11-526D8.7,
FGF12, AC000367.1, ZFP14, CYSLTR1, CHRM5, PATE2, ANKRD30A, ANKRD18B, STRC, RP11-454F8.2, PTPRT, RP11-749H20.3, RBM22P2, RP1-217P22.2, PNLIPRP1, SLC19A4P, ANKLE1, CFLAR, WDR17, FAM186A, PDE4DIP, RP11-44F14.1, RHD, PDZD9, NOS1
